# cellular glucose homeostasis

Organism: Homo sapiens
Source: miEAA, miRPathDB GO Biological process mature

microRNAs (8):
hsa-miR-132-3p hsa-miR-155-5p hsa-miR-22-3p hsa-miR-126-3p hsa-miR-5681b hsa-miR-1-3p hsa-miR-221-3p hsa-miR-138-5p
